# methylmalonic acidemia due to transcobalamin receptor defect

Organism: Caenorhabditis elegans
Source: Alliance of Genome Resources disease annotations
Evidence codes: IEA electronic annotation

A methylmalonic acidemia characterized by autosomal recessive inheritance of low uptake of transcobalamin-bound cobalamin, but normal conversion to adenosylcobalamin and methylcobalamin and that has material basis in mutation in the CD320 gene.

Associated genes (1):
- lrx-1 (LRP X(cross)-hybridizing): implicated via orthology, IEA based on CD320 (Hsa), Cd320 (Mmu)

Identifier: DOID:0060741
Synonyms: MATR; methylmalonic acidemia, TCblR type; methylmalonic aciduria due to transcobalamin receptor defect; methylmalonic aciduria, transient, due to transcobalamin receptor defect
Parent terms: is a methylmalonic acidemia
